# monoamine transport

Organism: Homo sapiens
Source: Harmonizome dataset GO Biological Process Annotations 2023
Set type: biological process
Association: gene-biological process associations from curated gene annotations
Measurement: association by literature curation

The directed movement of monoamines, organic compounds that contain one amino group that is connected to an aromatic ring by an ethylene group (-CH2-CH2-), into, out of or within a cell, or between cells, by means of some agent such as a transporter or pore. (Gene Ontology, GO_0015844)

Genes (11):
PICK1, SLC18A1, SLC18A2, SLC22A1, SLC22A2, SLC22A3, SLC29A3, SLC29A4, SLC6A2, SLC6A3, SLC6A4

Link: http://amigo.geneontology.org/amigo/term/GO_0015844
